KCNE1 (Homo sapiens): relations recorded in curated interaction databases

KCNE1 interacts with ADRB2 (BioGRID) [PMID 24561123]; BLK (BioGRID) [PMID 33961781]; CALM2 (IntAct) [PMID 19521339]; FAM241A (BioGRID) [PMID 33961781]; GPR89A (BioGRID) [PMID 33961781]; GPR89B (BioGRID) [PMID 33961781]; INTS5 (BioGRID) [PMID 33961781]; INTS7 (BioGRID) [PMID 33961781]; KCNH2 (BioGRID/HPRD) [PMID 9230439]; KCNQ1 (IntAct/BioGRID/HPRD) [PMID 11101505, 11104781, 19114714, 19521339, 24713462]; LPCAT3 (BioGRID) [PMID 33961781]; MTFP1 (BioGRID) [PMID 33961781]; MYADM (BioGRID) [PMID 33961781]; PIK3CB (BioGRID) [PMID 33961781]; PRKCA (HPRD) [PMID 1553557]; SERPINE2 (BioGRID) [PMID 33961781]; SFXN3 (BioGRID) [PMID 33961781]; SLC25A24 (BioGRID) [PMID 33961781]; SLC4A7 (BioGRID) [PMID 33961781]; SLC7A3 (BioGRID) [PMID 33961781]; TM9SF3 (BioGRID) [PMID 33961781]; TPM3 (BioGRID) [PMID 25416956]; UBASH3A (IntAct/BioGRID) [PMID 25416956].
KCNE1 is in a complex with KCNB1 (CORUM) [PMID 19219384]; KCNH2 (IntAct/CORUM) [PMID 9230439, 14681455]; KCNQ1 (IntAct) [PMID 12623297, 14681455, 20974964, 25037568].